# positive regulation of metanephric ureteric bud development

Organism: Homo sapiens
Source: miEAA, miRPathDB GO Biological process mature

microRNAs (2):
- hsa-miR-181a-2-3p
- hsa-miR-877-3p
